Organism: Homo sapiens
Source: miEAA, GO Annotations mature

microRNAs (2):
hsa-miR-21-5p hsa-miR-181b-5p

microRNA set: negative regulation of innate immune response (GO:0045824)
